# MECASERMIN

Organism: Homo sapiens
Source: Harmonizome dataset DGIdb Drug Targets 2026
Set type: drug
Association: protein-drug associations by data aggregation and curation
Measurement: association by data aggregation

Genes (7):
SCGB1A1, IGF1, GH1, IGF1R, GHR, GCG, INSR

Link: https://dgidb.org/results?searchType=drug&searchTerms=MECASERMIN
